Gene list: SB-Pten upreg
Species: Homo sapiens
Database: Enrichr library Enrichr Users Contributed Lists 2020
Set type: gene lists contributed by users
Resource: https://maayanlab.cloud/Enrichr

Genes (56):
ALG5, ALG8, ALG9, APOO, ATL2, BPNT1, CCT3, CDC34, CDC42SE1, CDC6, CMC2, COPRS, COQ3, CSN2, CUTA, DCAF4, DCAF4L1, DCAF4L2, DRG1, ELF5, ELP4, FOLR1, GPHRA, GPHRB, GRPEL1,
HOOK1, KLHDC10, LARP4, LRR1, MIB1, MRPS18B, MTFR2, NCBP2, NCBP2L, NDUFS4, NELFCD, NUCKS1, PASK, PDHB, POLE2, PSMB7, RASAL1, RRM1, RRM2, SEC11C, SFT2D2, SIGMAR1, SLC25A10, SLC35B2, SNF8,
SS18L2, TMEM238, TNFRSF11A, TSLIG3A, UBE2A, USP16
